# central nervous system (part 5 of 8)

Organism: Mus musculus
Source: Alliance of Genome Resources curated wild-type expression
Aspect: anatomical structure
Further genes annotated only to more specific terms: 8210

Genes expressed here, continued:
- Spg7: (TS28, RNA in situ) PMID:15226823
- Sp2: (TS17, RNA in situ) PMID:15618518; (TS16, RNA in situ) PMID:15618518
- Usp12: (TS28, RNA in situ) PMID:15226823; (TS24, RNA in situ) PMID:15226823
- Rnf138: (TS17, RNA in situ) PMID:15618518
- Skil: (TS21, RNA in situ) PMID:8834472; (TS28, RNA in situ) PMID:15226823; 1 more
- Ebpl: (TS24, RNA in situ) PMID:15226823
- Noa1: (TS20, RNA in situ) PMID:16380119
- Polr2d: (TS22, RNA in situ) PMID:14681479
- Ywhab: (TS28, RNA in situ) PMID:15226823; (TS24, RNA in situ) PMID:15226823
- Bptf: (TS17, RNA in situ) PMID:15618518
- Suv39h2: (TS22, RNA in situ) PMID:14681479
- Podxl2: (TS20, RNA in situ) PMID:15953540; (TS24, RNA in situ) PMID:15953540; 2 more
- Krit1: (TS22, RNA in situ) PMID:12204286; (TS17, RNA in situ) PMID:16455310
- Rnf5: (TS16, RNA in situ) PMID:15618518; (TS18, RNA in situ) PMID:15618518
- Csnk2a1: (TS22, RNA in situ) PMID:14681479
- Gmeb1: (TS17, RNA in situ) PMID:15618518; (TS18, RNA in situ) PMID:15618518
- Cdh8: (TS22, RNA in situ) PMID:14681479
- Mnd1 (meiotic nuclear divisions 1): (TS17, RNA in situ) PMID:26238476
- Zfp354c: (TS17, RNA in situ) PMID:15618518
- Hepacam: (TS22, RNA in situ) PMID:14681479
- Nbr1: (TS17, RNA in situ) PMID:15618518
- Zmat2: (TS21, RNA in situ) PMID:15618518; (TS17, RNA in situ) PMID:15618518
- Klhl26: (TS17, RNA in situ) PMID:15618518; (TS18, RNA in situ) PMID:15618518
- Naa50 (N(alpha)-acetyltransferase 50, NatE catalytic subunit): (TS22, RNA in situ) PMID:14681479
- Nme1: (TS22, knock-in reporter) PMID:12848338; (TS19, knock-in reporter) PMID:12848338; 4 more
- Plk5: (TS28, RNA in situ) PMID:15226823
- Slc25a12: (TS28, RNA in situ) PMID:15226823
- Slc6a1: (TS22, RNA in situ) PMID:14681479
- Pde7a: (TS22, RNA in situ) PMID:14681479
- Itga3 (integrin alpha 3): (TS22, RNA in situ) PMID:14681479
- Serinc5: (TS28, RNA in situ) PMID:15226823
- Eno3: (TS22, RNA in situ) PMID:14681479
- Ywhag: (TS22, RNA in situ) PMID:14681479
- Atp5mc2: (TS22, RNA in situ) PMID:14681479
- Tardbp: (TS15, knock-in reporter) PMID:20040602
- Kyat1: (TS22, RNA in situ) PMID:14681479
- Tbpl1: (TS17, RNA in situ) PMID:15618518
- Zswim9: (TS23, RNA in situ) PMID:21267068
- Klhl5 (kelch-like 5): (TS16, RNA in situ) PMID:15618518; (TS18, RNA in situ) PMID:15618518; 1 more
- Ezh1: (TS28, RNA in situ) PMID:15226823
- Ca8: (TS22, RNA in situ) PMID:14681479
- Ptpro: (TS21, RT-PCR) PMID:7804149
- Tusc3: (TS22, RNA in situ) PMID:14681479
- Lyl1: (TS17, RNA in situ) PMID:15618518; (TS18, RNA in situ) PMID:15618518
- Has2: (TS22, RNA in situ) PMID:14681479
- Hmgxb4: (TS17, RNA in situ) PMID:15618518
- Atp1b1: (TS22, RNA in situ) PMID:14681479
- Zfp36: (TS17, RNA in situ) PMID:15618518
- Hes5: (TS21, RNA in situ) PMID:15618518; (TS27, RNA in situ) PMID:15618518; 2 more
- Napa: (TS17, RNA in situ) PMID:8013662
- Cnih2 (cornichon family AMPA receptor auxiliary protein 2): (TS22, RNA in situ) PMID:14681479
- Hk1: (TS22, RNA in situ) PMID:14681479
- Elf3: (TS18, RNA in situ) PMID:15618518; (TS17, RNA in situ) PMID:15618518
- Rnf169 (ring finger protein 169): (TS24, RNA in situ) PMID:15226823
- Ube2e1: (TS22, RNA in situ) PMID:22783725; (TS24, RNA in situ) PMID:22783725
- Slc30a7: (TS21, RNA in situ) PMID:15618518; (TS18, RNA in situ) PMID:15618518; 2 more
- Ctsa: (TS22, RNA in situ) PMID:14681479
- Hinfp: (TS21, RNA in situ) PMID:15618518; (TS17, RNA in situ) PMID:15618518; 1 more
- Cebpg: (TS17, RNA in situ) PMID:15618518; (TS27, RNA in situ) PMID:15618518; 1 more
- Pten: (TS25, RNA in situ) PMID:10381580; (TS22, RNA in situ) PMID:14681479; 1 more
- Syt13: (TS22, RNA in situ) PMID:14681479
- Crat: (TS22, RNA in situ) PMID:14681479
- Slc27a6: (TS22, RNA in situ) PMID:14681479
- Trpm2 (transient receptor potential cation channel, subfamily M, member 2): (TS22, RNA in situ) PMID:14681479
- Hivep1: (TS27, RNA in situ) PMID:15618518; (TS21, RNA in situ) PMID:15618518; 1 more
- Hspb8 (heat shock protein family B (small) member 8): (TS22, RNA in situ) PMID:14681479
- Gstm5: (TS22, RNA in situ) PMID:14681479
- Ppp2r5c: (TS28, RNA in situ) PMID:15226823
- Rfng: (TS24, RNA in situ) PMID:15226823
- Itpk1: (TS22, RNA in situ) PMID:14681479
- Sim1: (TS21, RNA in situ) PMID:15618518
- Ocln: (TS22, RNA in situ) PMID:14681479
- Igsf8: (TS28, RNA in situ) PMID:15226823
- Bin1 (bridging integrator 1): (TS28, RNA in situ) PMID:15226823; (TS24, RNA in situ) PMID:15226823
- Apba2: (TS22, RNA in situ) PMID:14681479
- Zbtb3: (TS17, RNA in situ) PMID:15618518; (TS18, RNA in situ) PMID:15618518
- Sult1a1: (TS22, RNA in situ) PMID:14681479
- Man2b2: (TS22, RNA in situ) PMID:14681479
- Ets1 (Ets proto-oncogene 1, transcription factor): (TS27, RNA in situ) PMID:15618518; (TS22, RNA in situ) PMID:14681479; 3 more
- Slc1a5: (TS22, RNA in situ) PMID:14681479
- Mdh1: (TS22, RNA in situ) PMID:14681479
- Ttyh1: (TS22, RNA in situ) PMID:14681479
- Vopp1: (TS24, RNA in situ) PMID:15226823
- Tgtp2: (TS22, RNA in situ) PMID:14681479
- Zim3: (TS17, RNA in situ) PMID:15618518
- Polr2l: (TS22, RNA in situ) PMID:14681479
- Nfya: (TS17, RNA in situ) PMID:15618518
- Btd: (TS22, RNA in situ) PMID:14681479
- Mgat1: (TS28, RNA in situ) PMID:15226823
- Tox3: (TS16, RNA in situ) PMID:15618518; (TS17, RNA in situ) PMID:15618518
- Camk2g: (TS22, RNA in situ) PMID:14681479
- Tbx4: (TS18, RNA in situ) PMID:15618518; (TS17, RNA in situ) PMID:15618518; 2 more
- Gja1: (TS22, RNA in situ) PMID:14681479
- Mobp: (TS28, RT-PCR) PMID:15625715; (TS24, RT-PCR) PMID:15625715; 3 more
- Ebf1: (TS21, RNA in situ) PMID:15618518; (TS27, RNA in situ) PMID:15618518; 2 more
- Cyp26a1: (TS22, RNA in situ) PMID:14681479
- Jam2: (TS22, RNA in situ) PMID:14681479
- Dusp7: (TS22, RNA in situ) PMID:14681479
- 0710001D07Rik: (TS24, RNA in situ) PMID:15226823
- Spryd4 (SPRY domain containing 4): (TS17, RNA in situ) PMID:15618518
- Vps26c: (TS22, RNA in situ) PMID:14681479
- Atp6v1c1: (TS22, RNA in situ) PMID:14681479
- Mir103-1 (microRNA 103-1): (TS20, RNA in situ) PMID:20558326
- Mxi1: (TS17, RNA in situ) PMID:15618518; (TS16, RNA in situ) PMID:15618518; 1 more
- Tac1: (TS22, RNA in situ) PMID:14681479
- Foxa2: (TS21, RNA in situ) PMID:15618518; (TS17, RNA in situ) PMID:15618518; 6 more
- Inpp4b (inositol polyphosphate-4-phosphatase, type II): (TS22, RNA in situ) PMID:14681479
- Sars2: (TS22, RNA in situ) PMID:14681479
- Agrn (agrin): (TS26, RT-PCR) PMID:11018052; (TS26, northern) PMID:11018052
- Gba2: (TS28, RNA in situ) PMID:15226823
- Wnk2: (TS22, RNA in situ) PMID:34384519
- Esrrb: (TS24, RNA in situ) PMID:15226823; (TS17, RNA in situ) PMID:15618518; 2 more
- Fzd5: (TS28, RNA in situ) PMID:15226823; (TS24, RNA in situ) PMID:15226823
- Met: (TS21, RNA in situ) PMID:15618518; (TS17, RNA in situ) PMID:15618518; 1 more
- Hspb7 (heat shock protein family B (small) member 7): (TS22, RNA in situ) PMID:14681479
- Inpp5d (inositol polyphosphate-5-phosphatase D): (TS22, RNA in situ) PMID:14681479
- Nars1 (asparaginyl-tRNA synthetase 1): (TS22, RNA in situ) PMID:14681479
- Stxbp1: (TS20, RNA in situ) PMID:9817915; (TS17, RNA in situ) PMID:9817915; 3 more
- Fgf6: (TS22, RNA in situ) PMID:14681479
- Mat2b: (TS22, RNA in situ) PMID:14681479
- Runx1t1 (RUNX1 translocation partner 1): (TS22, RNA in situ) PMID:14681479
- Atf4: (TS21, RNA in situ) PMID:15618518; (TS27, RNA in situ) PMID:15618518; 2 more
- Scamp5: (TS28, RNA in situ) PMID:15226823
- Toe1: (TS17, RNA in situ) PMID:15618518
- Prkab1: (TS24, RNA in situ) PMID:15226823
- Arid1b: (TS22, RNA in situ) PMID:14681479
- Cul5: (TS15, knock-in reporter) PMID:30269386; (TS19, knock-in reporter) PMID:30269386
- Slc6a17: (TS22, RNA in situ) PMID:14681479
- Cdh19: (TS22, RNA in situ) PMID:14681479
- Slc16a1: (TS22, RNA in situ) PMID:14681479
- Uros: (TS22, RNA in situ) PMID:14681479
- Lhx2: (TS17, RNA in situ) PMID:15618518; (TS27, RNA in situ) PMID:15618518; 3 more
- Rnf41: (TS16, RNA in situ) PMID:15618518; (TS21, RNA in situ) PMID:15618518; 1 more
- Ndst4: (TS22, RNA in situ) PMID:14681479
- Zic4: (TS27, RNA in situ) PMID:15618518; (TS21, RNA in situ) PMID:15618518
- Ciao1: (TS17, RNA in situ) PMID:15618518; (TS18, RNA in situ) PMID:15618518; 2 more
- Efnb3: (TS22, RNA in situ) PMID:14681479
- Slc17a5: (TS23, immunohistochemistry) PMID:16023578; (TS24, immunohistochemistry) PMID:16023578; 4 more
- Agpat2: (TS22, RNA in situ) PMID:14681479
- Rxra: (TS21, RNA in situ) PMID:15618518; (TS27, RNA in situ) PMID:15618518
- Pax7: (TS22, RNA in situ) PMID:14681479; (TS21, RNA in situ) PMID:15618518; 1 more
- Rtn3: (TS27, RNA in situ) PMID:15618518; (TS21, RNA in situ) PMID:15618518
- L3mbtl1: (TS21, RNA in situ) PMID:15618518; (TS16, RNA in situ) PMID:15618518; 2 more
- Glul: (TS28, RNA in situ) PMID:15226823; (TS22, RNA in situ) PMID:14681479
- Mc4r: (TS22, RNA in situ) PMID:14681479
- Foxj2: (TS17, RNA in situ) PMID:15618518; (TS22, RNA in situ) PMID:14681479
- Gpsm2 (G-protein signalling modulator 2 (AGS3-like, C. elegans)): (TS22, RNA in situ) PMID:19122831; (TS19, RNA in situ) PMID:19122831; 6 more
- Smarca4: (TS17, RNA in situ) PMID:15618518; (TS21, RNA in situ) PMID:15618518; 3 more
- Gmppb: (TS22, RNA in situ) PMID:14681479
- Zbtb7a: (TS17, RNA in situ) PMID:15618518; (TS21, RNA in situ) PMID:15618518; 2 more
- Meis1: (TS27, RNA in situ) PMID:15618518; (TS21, RNA in situ) PMID:15618518
- Smpd3: (TS22, RNA in situ) PMID:14681479
- Phf23: (TS17, RNA in situ) PMID:15618518
- Ran: (TS26, RNA in situ) PMID:20028981
- Suv39h1: (TS22, RNA in situ) PMID:14681479
- Osr1 (odd-skipped related transcription factor 1): (TS17, RNA in situ) PMID:15618518; (TS27, RNA in situ) PMID:15618518
- Gsta2: (TS22, RNA in situ) PMID:14681479
- Snap25: (TS24, RNA in situ) PMID:15226823; (TS28, RNA in situ) PMID:15226823
- Dlx5: (TS27, RNA in situ) PMID:15618518; (TS22, RNA in situ) PMID:14681479; 1 more
- Lbx2: (TS17, RNA in situ) PMID:15618518; (TS18, RNA in situ) PMID:15618518
- Pipox: (TS22, RNA in situ) PMID:14681479
- Gstm4: (TS22, RNA in situ) PMID:14681479
- Dnajc21: (TS18, RNA in situ) PMID:15618518; (TS17, RNA in situ) PMID:15618518
- Pfkfb3: (TS22, RNA in situ) PMID:14681479
- Tars1: (TS22, RNA in situ) PMID:14681479
- Prc1: (TS22, RNA in situ) PMID:14681479
- Hoxc9: (TS18, RNA in situ) PMID:15618518; (TS16, RNA in situ) PMID:15618518
- Drd2: (TS22, RNA in situ) PMID:14681479
- Tle5: (TS22, RNA in situ) PMID:14681479
- Tubb3: (TS17, immunohistochemistry) PMID:17826360; (TS17, immunohistochemistry) PMID:30464227; 16 more
- Mta1: (TS18, RNA in situ) PMID:15618518; (TS17, RNA in situ) PMID:15618518; 1 more
- Rbm11: (TS22, RNA in situ) PMID:14681479
- Pcgf6: (TS17, RNA in situ) PMID:15618518; (TS18, RNA in situ) PMID:15618518
- Chsy1: (TS22, RNA in situ) PMID:14681479
- Rhox4b: (TS17, RNA in situ) PMID:15618518
- Rad21: (TS22, RNA in situ) PMID:14681479
- Npepps (aminopeptidase puromycin sensitive): (TS22, RNA in situ) PMID:14681479
- Ncam1: (TS23, immunohistochemistry) PMID:15162517
- Hmgn2: (TS21, RNA in situ) PMID:15618518; (TS28, RNA in situ) PMID:15226823
- Rcbtb1: (TS18, RNA in situ) PMID:15618518; (TS17, RNA in situ) PMID:15618518
- Prkn: (TS22, RNA in situ) PMID:14681479
- Trim11: (TS17, RNA in situ) PMID:15618518; (TS18, RNA in situ) PMID:15618518
- Ncor1: (TS22, RNA in situ) PMID:14681479
- Sox5: (TS22, RNA in situ) PMID:14681479; (TS18, RNA in situ) PMID:15618518; 3 more
- Atp2b1: (TS22, RNA in situ) PMID:14681479
- Zfp862-ps: (TS27, RNA in situ) PMID:15618518; (TS21, RNA in situ) PMID:15618518; 1 more
- Sox6: (TS16, RNA in situ) PMID:15618518; (TS15, RNA in situ) PMID:7567444; 3 more
- Peg13 (paternally expressed 13): (TS28, RNA in situ) PMID:15226823
- Slc13a1: (TS22, RNA in situ) PMID:14681479
- Dgkb: (TS22, RNA in situ) PMID:14681479
- Mgat2: (TS22, RNA in situ) PMID:14681479
- Gldc: (TS22, RNA in situ) PMID:14681479
- Rrp15: (TS16, RNA in situ) PMID:17163456; (TS14, RNA in situ) PMID:17163456
- Pcdha: (TS22, RNA in situ) PMID:14681479
- Atp6v1b2 (ATPase, H+ transporting, lysosomal V1 subunit B2): (TS22, RNA in situ) PMID:14681479
- Plxna4: (TS22, RNA in situ) PMID:15661641
- Gcm2: (TS17, RNA in situ) PMID:15618518
- Trim30a: (TS17, RNA in situ) PMID:15618518
- Wnt7a: (TS22, RNA in situ) PMID:14681479
- Nr2c2: (TS21, RNA in situ) PMID:15618518; (TS17, RNA in situ) PMID:15618518; 1 more
- Mthfd1l: (TS22, RNA in situ) PMID:14681479
- Bdh1: (TS22, RNA in situ) PMID:14681479
- Paf1: (TS17, RNA in situ) PMID:15618518; (TS18, RNA in situ) PMID:15618518
- Noazfp: (TS18, RNA in situ) PMID:15618518; (TS17, RNA in situ) PMID:15618518
- Cop1: (TS17, RNA in situ) PMID:15618518
- Sharpin: (TS21, RT-PCR) PMID:20956555
- Maff: (TS17, RNA in situ) PMID:15618518
- Dmrta1: (TS21, RNA in situ) PMID:15618518
- Sohlh2: (TS17, RNA in situ) PMID:15618518; (TS16, RNA in situ) PMID:15618518
- Hook3: (TS17, RNA in situ) PMID:15618518; (TS16, RNA in situ) PMID:15618518
- Klhl18 (kelch-like 18): (TS28, RNA in situ) PMID:15226823
- Sir2l1: (TS23, RNA in situ) PMID:21267068
- Kdm5d (lysine demethylase 5D): (TS17, RNA in situ) PMID:15618518
- Tlx3: (TS27, RNA in situ) PMID:15618518; (TS21, RNA in situ) PMID:15618518
- Rasa3: (TS24, RNA in situ) PMID:15226823
- Lig1: (TS22, RNA in situ) PMID:14681479
- Tacr1: (TS22, RNA in situ) PMID:14681479
- Trim34b: (TS17, RNA in situ) PMID:15618518
- Satb1: (TS21, RNA in situ) PMID:15618518; (TS28, RNA in situ) PMID:15226823; 3 more
- Kdm5a: (TS17, RNA in situ) PMID:15618518
- Aga: (TS22, RNA in situ) PMID:14681479
- Amigo1: (TS21, RNA in situ) PMID:12629050
- Gstp2: (TS22, RNA in situ) PMID:14681479
- Impa2: (TS22, RNA in situ) PMID:14681479
- Sv2c: (TS22, RNA in situ) PMID:14681479
- Odc1: (TS22, RNA in situ) PMID:14681479
- Rbm4: (TS17, RNA in situ) PMID:15618518; (TS22, RNA in situ) PMID:14681479; 1 more
- Pbx2: (TS28, RNA in situ) PMID:15226823; (TS16, RNA in situ) PMID:15618518; 2 more
- Plpp2: (TS28, RNA in situ) PMID:15226823
- Vangl1: (TS20, RNA in situ) PMID:16487141
- Mid1: (TS20, RT-PCR) PMID:26788540; (TS19, RT-PCR) PMID:26788540; 9 more
- Dll1: (TS22, RNA in situ) PMID:14681479; (TS15, RNA in situ) PMID:17116431; 3 more
- Sgo2a: (TS22, RNA in situ) PMID:14681479
- Nuf2: (TS22, RNA in situ) PMID:14681479
- Ggt7: (TS22, RNA in situ) PMID:14681479
- Ncoa6: (TS27, RNA in situ) PMID:10681503; (TS22, RNA in situ) PMID:14681479; 2 more
- Rabgap1l: (TS28, RNA in situ) PMID:15226823; (TS24, RNA in situ) PMID:15226823
- Mau2 (MAU2 sister chromatid cohesion factor): (TS22, RNA in situ) PMID:14681479
- Usp9x: (TS17, RNA in situ) PMID:9178254
- Papola: (TS22, RNA in situ) PMID:14681479
- Os9: (TS22, RNA in situ) PMID:14681479
- Ctf2: (TS16, RNA in situ) PMID:15051883
- Reep6: (TS28, RNA in situ) PMID:15226823
- Wnt10b: (TS22, RNA in situ) PMID:14681479
- Ube4b: (TS22, RNA in situ) PMID:14681479
- Ubald1: (TS28, RNA in situ) PMID:15226823
- Tmem50b: (TS22, RNA in situ) PMID:14681479
- Kdm4b (lysine (K)-specific demethylase 4B): (TS21, RNA in situ) PMID:15618518; (TS17, RNA in situ) PMID:15618518
- Ntrk2: (TS25, RNA in situ) PMID:8223273; (TS22, RNA in situ) PMID:14681479
- Galnt17: (TS22, RNA in situ) PMID:14681479; (TS22, RNA in situ) PMID:7808217
- Glrb: (TS22, RNA in situ) PMID:14681479
- Dtymk: (TS22, RNA in situ) PMID:14681479
- 4930533K18Rik: (TS24, RNA in situ) PMID:15226823
- Plppr2: (TS28, RNA in situ) PMID:15226823
- Ip6k2 (inositol hexaphosphate kinase 2): (TS22, RNA in situ) PMID:14681479
- Hmg20b: (TS21, RNA in situ) PMID:15618518; (TS18, RNA in situ) PMID:15618518; 1 more
- Sp1: (TS17, RNA in situ) PMID:15618518; (TS21, RNA in situ) PMID:15618518; 1 more
- Nkx1-2: (TS21, RNA in situ) PMID:15618518; (TS27, RNA in situ) PMID:15618518
- Jdp2: (TS18, RNA in situ) PMID:15618518; (TS17, RNA in situ) PMID:15618518
- Lix1: (TS22, RNA in situ) PMID:14681479
- Sfrp4: (TS22, RNA in situ) PMID:14681479
- Trim25: (TS22, RNA in situ) PMID:14681479; (TS17, RNA in situ) PMID:15618518; 1 more
- Slc4a5: (TS22, RNA in situ) PMID:14681479
- Cyp3a11: (TS22, RNA in situ) PMID:14681479
- Ugdh: (TS22, RNA in situ) PMID:14681479
- Timm13: (TS18, RNA in situ) PMID:15618518; (TS17, RNA in situ) PMID:15618518
- Hdac2: (TS21, RNA in situ) PMID:15618518; (TS28, RNA in situ) PMID:15226823; 3 more
- Brca1 (breast cancer 1, early onset): (TS18, RNA in situ) PMID:15618518; (TS22, RNA in situ) PMID:14681479; 1 more
- Hcrt: (TS22, RNA in situ) PMID:14681479
- Cdkn2c: (TS22, RNA in situ) PMID:14681479
- Smarcd2: (TS21, RNA in situ) PMID:15618518; (TS17, RNA in situ) PMID:15618518; 1 more
- Cyp4f13: (TS22, RNA in situ) PMID:14681479
- Afmid: (TS22, RNA in situ) PMID:14681479
- Naip5 (NLR family, apoptosis inhibitory protein 5): (TS17, RNA in situ) PMID:15618518
- Slc12a9: (TS22, RNA in situ) PMID:14681479
- Id3: (TS28, RNA in situ) PMID:15226823; (TS27, RNA in situ) PMID:15618518; 5 more
- Ugt1a6b: (TS22, RNA in situ) PMID:14681479
- Dgkz: (TS22, RNA in situ) PMID:14681479
- Zfp677: (TS17, RNA in situ) PMID:15618518
- Pnck: (TS22, RNA in situ) PMID:10673339; (TS22, RNA in situ) PMID:14681479
- Nfyb: (TS17, RNA in situ) PMID:15618518; (TS22, RNA in situ) PMID:14681479
- Zfp207: (TS28, RNA in situ) PMID:15226823; (TS21, RNA in situ) PMID:15618518; 1 more
- Litaf: (TS24, RNA in situ) PMID:15226823
- Haus6: (TS22, RNA in situ) PMID:14681479
- Six3: (TS27, RNA in situ) PMID:15618518; (TS22, RNA in situ) PMID:14681479; 1 more
- Zfp2: (TS20, RNA in situ) PMID:3409867; (TS25, RNA in situ) PMID:3409867
- Erbb4: (TS15, RNA in situ) PMID:7477376
- Pip4k2c (phosphatidylinositol-5-phosphate 4-kinase, type II, gamma): (TS28, RNA in situ) PMID:15226823
- Aco2: (TS22, RNA in situ) PMID:14681479
- Gtf2a1l: (TS16, RNA in situ) PMID:15618518; (TS18, RNA in situ) PMID:15618518
- Zfp655: (TS17, RNA in situ) PMID:15618518; (TS18, RNA in situ) PMID:15618518; 1 more
- Atp1a2 (ATPase, Na+/K+ transporting, alpha 2 polypeptide): (TS22, RNA in situ) PMID:14681479
- Echs1: (TS22, RNA in situ) PMID:14681479
- Ass1: (TS22, RNA in situ) PMID:14681479
- Rnf13: (TS18, RNA in situ) PMID:15618518; (TS16, RNA in situ) PMID:15618518
- Psph: (TS22, RNA in situ) PMID:14681479
- Sdr42e1: (TS23, RNA in situ) PMID:21267068
- Gnai2: (TS24, RNA in situ) PMID:15226823; (TS28, RNA in situ) PMID:15226823; 1 more
- Tox: (TS21, RNA in situ) PMID:15618518
- Polr3e (polymerase (RNA) III (DNA directed) polypeptide E): (TS22, RNA in situ) PMID:14681479
- Atp6v1e1: (TS22, RNA in situ) PMID:14681479
- Fam114a2: (TS22, RNA in situ) PMID:14681479
- Atp5po (ATP synthase peripheral stalk subunit OSCP): (TS22, RNA in situ) PMID:14681479
- Actr10: (TS22, RNA in situ) PMID:14681479
- Rnf135: (TS16, RNA in situ) PMID:15618518; (TS17, RNA in situ) PMID:15618518
- Gli2: (TS17, RNA in situ) PMID:15618518
- Sez6 (seizure related gene 6): (TS24, RNA in situ) PMID:15226823
- Aldoc: (TS22, RNA in situ) PMID:14681479
- Tbx19: (TS18, RNA in situ) PMID:15618518; (TS17, RNA in situ) PMID:15618518
- Zfp260: (TS18, RNA in situ) PMID:15618518; (TS17, RNA in situ) PMID:15618518
- Esr2: (TS16, RNA in situ) PMID:15618518; (TS27, RNA in situ) PMID:15618518; 2 more
- Irf3: (TS17, RNA in situ) PMID:15618518
- Pdhx: (TS22, RNA in situ) PMID:14681479
- Mir325: (TS19, knock-in reporter) PMID:22570807
- Acss1: (TS22, RNA in situ) PMID:14681479
- Nhlh2: (TS21, RNA in situ) PMID:15618518; (TS27, RNA in situ) PMID:15618518
- Tle2: (TS17, immunohistochemistry) PMID:9874198; (TS15, immunohistochemistry) PMID:9874198; 1 more
- Ddah2: (TS22, RNA in situ) PMID:14681479
- Zfp747: (TS18, RNA in situ) PMID:15618518; (TS17, RNA in situ) PMID:15618518
- Fbxo11 (F-box protein 11): (TS17, RNA in situ) PMID:15618518; (TS18, RNA in situ) PMID:15618518
- Mbtps1: (TS17, RNA in situ) PMID:15618518
- Spen: (TS17, RNA in situ) PMID:15618518
- Zfp954: (TS17, RNA in situ) PMID:15618518; (TS18, RNA in situ) PMID:15618518
- Hmgcs1: (TS22, RNA in situ) PMID:14681479
- Mvk: (TS22, RNA in situ) PMID:14681479
- Egr3: (TS17, RNA in situ) PMID:15618518
- Plod2: (TS22, RNA in situ) PMID:14681479
- Podxl: (TS22, RNA in situ) PMID:14681479
- Hs3st1: (TS22, RNA in situ) PMID:14681479
- Zfp266: (TS28, RNA in situ) PMID:15226823
- Zdhhc7: (TS17, RNA in situ) PMID:15618518; (TS18, RNA in situ) PMID:15618518
- St6gal2 (beta galactoside alpha 2,6 sialyltransferase 2): (TS17, RNA in situ) PMID:15618518; (TS18, RNA in situ) PMID:15618518
- Slc13a2: (TS22, RNA in situ) PMID:14681479
- Pik3c2b: (TS22, RNA in situ) PMID:14681479
- Lhx1: (TS20, knock-in reporter) PMID:10943837; (TS21, RT-PCR) PMID:20956555; 3 more
- Glg1: (TS24, RNA in situ) PMID:15226823
- Aass: (TS22, RNA in situ) PMID:14681479
- Runx3: (TS27, RNA in situ) PMID:15618518; (TS21, RNA in situ) PMID:15618518
- Rnf149: (TS22, RNA in situ) PMID:14681479; (TS17, RNA in situ) PMID:15618518; 1 more
- Pigc: (TS22, RNA in situ) PMID:14681479
- Hsd17b12 (hydroxysteroid (17-beta) dehydrogenase 12): (TS22, RNA in situ) PMID:14681479
- Rnf168: (TS17, RNA in situ) PMID:15618518
- Pak1: (TS22, RNA in situ) PMID:14681479
- Ccn2: (TS15, RNA in situ) PMID:17362910
- Vps72: (TS27, RNA in situ) PMID:15618518; (TS17, RNA in situ) PMID:15618518; 1 more
- Nova2 (NOVA alternative splicing regulator 2): (TS27, RNA in situ) PMID:9789075; (TS22, RNA in situ) PMID:9789075; 1 more
- Tfap2b: (TS27, RNA in situ) PMID:15618518; (TS21, RNA in situ) PMID:15618518
- Rnf43: (TS17, RNA in situ) PMID:15618518; (TS18, RNA in situ) PMID:15618518
- Hmox2: (TS22, RNA in situ) PMID:14681479
- Elovl4: (TS28, RNA in situ) PMID:15226823
- Bhlhe40: (TS21, RNA in situ) PMID:15618518; (TS17, RNA in situ) PMID:15618518; 1 more
- Onecut3: (TS22, RNA in situ) PMID:14681479
- Pfkm: (TS22, RNA in situ) PMID:14681479
- Ahr: (TS17, RNA in situ) PMID:15618518; (TS16, RNA in situ) PMID:15618518; 1 more
- Nfrkb: (TS22, RNA in situ) PMID:14681479
- Ldb2: (TS28, RNA in situ) PMID:15226823; (TS18, RNA in situ) PMID:15618518; 1 more
- Pex14 (peroxisomal biogenesis factor 14): (TS22, RNA in situ) PMID:14681479
- Sort1: (TS20, RNA in situ) PMID:10064893; (TS24, RNA in situ) PMID:10064893; 4 more
- Tap1: (TS22, RNA in situ) PMID:14681479
- Aldh1a1: (TS22, RNA in situ) PMID:14681479
- Amd2: (TS22, RNA in situ) PMID:14681479
- Sarnp: (TS24, RNA in situ) PMID:15226823
- Uqcrq: (TS22, RNA in situ) PMID:14681479
- Sprr1a: (TS22, RNA in situ) PMID:14681479
- Galnt12: (TS22, RNA in situ) PMID:14681479
- Gli3: (TS14, RNA in situ) PMID:12435361; (TS22, RNA in situ) PMID:14681479
- Pola2: (TS22, RNA in situ) PMID:14681479
- Gpr101: (TS22, RNA in situ) PMID:14681479
- Zscan12: (TS17, RNA in situ) PMID:15618518
- Foxb2: (TS22, RNA in situ) PMID:14681479
- Zfp65: (TS17, RNA in situ) PMID:15618518
- Ece1: (TS24, RNA in situ) PMID:15226823; (TS28, RNA in situ) PMID:15226823
- Epha8: (TS22, RNA in situ) PMID:14681479
- B4galnt1: (TS22, RNA in situ) PMID:14681479
- Ebf4: (TS28, RNA in situ) PMID:15226823
- Gmpr2: (TS22, RNA in situ) PMID:14681479
- Snx3: (TS15, knock-in reporter) PMID:33214242
- Foxp4: (TS18, RNA in situ) PMID:15618518; (TS21, RNA in situ) PMID:15618518; 2 more
- Vps26a: (TS17, immunohistochemistry) PMID:30464227
- Kat7: (TS17, RNA in situ) PMID:15618518
- Acadvl: (TS22, RNA in situ) PMID:14681479
- Zeb2 (zinc finger E-box binding homeobox 2): (TS22, RNA in situ) PMID:14681479; (TS25, RNA in situ) PMID:15006694
- Mex3c: (TS17, RNA in situ) PMID:15618518
- Hoxb2 (homeobox B2): (TS21, RNA in situ) PMID:15618518; (TS27, RNA in situ) PMID:15618518; 2 more
- Zbtb16 (zinc finger and BTB domain containing 16): (TS15, immunohistochemistry) PMID:7892256; (TS22, RNA in situ) PMID:14681479; 3 more
- Rufy3: (TS20, RNA in situ) PMID:15939374
- Cdc14a: (TS22, RNA in situ) PMID:14681479
- BC023719: (TS28, RNA in situ) PMID:15226823
- Slc6a13: (TS22, RNA in situ) PMID:14681479
- Cry2: (TS22, RNA in situ) PMID:14681479
- Wnt5b: (TS22, RNA in situ) PMID:14681479
- Plcb1 (phospholipase C, beta 1): (TS22, RNA in situ) PMID:14681479
- Rnf121: (TS17, RNA in situ) PMID:15618518
- Abracl: (TS22, RNA in situ) PMID:14681479
- Slc27a3: (TS22, RNA in situ) PMID:14681479
- Optn: (TS22, RNA in situ) PMID:14681479
- Eps15: (TS20, immunohistochemistry) PMID:10906484; (TS22, immunohistochemistry) PMID:10906484
- Atoh1: (TS15, RNA in situ) PMID:7721778; (TS27, RNA in situ) PMID:15618518; 5 more
- Sdhb: (TS22, RNA in situ) PMID:14681479
- Pigf: (TS22, RNA in situ) PMID:14681479
- Dtd1 (D-tyrosyl-tRNA deacylase 1): (TS22, RNA in situ) PMID:14681479
- Golga5: (TS20, RNA in situ) PMID:28509431
- Nagk: (TS22, RNA in situ) PMID:14681479
- Pdk1: (TS22, RNA in situ) PMID:14681479
- Epb41l2: (TS24, RNA in situ) PMID:15226823
- Kpna2: (TS22, RNA in situ) PMID:14681479
- Pigk: (TS22, RNA in situ) PMID:14681479
- Zfp9: (TS17, RNA in situ) PMID:15618518
- Zfp606: (TS18, RNA in situ) PMID:15618518; (TS17, RNA in situ) PMID:15618518
- Zc3h6: (TS18, RNA in situ) PMID:15618518; (TS17, RNA in situ) PMID:15618518
- Mlxip (MLX interacting protein): (TS17, RNA in situ) PMID:15618518; (TS16, RNA in situ) PMID:15618518; 1 more
- Rbpj: (TS28, RNA in situ) PMID:15226823
- Mansc1: (TS22, RNA in situ) PMID:14681479
- Cers5 (ceramide synthase 5): (TS18, RNA in situ) PMID:15618518; (TS17, RNA in situ) PMID:15618518
- Mtmr6: (TS22, RNA in situ) PMID:14681479
- Ggt6: (TS22, RNA in situ) PMID:14681479
- Clstn3: (TS24, RNA in situ) PMID:24613359; (TS17, RNA in situ) PMID:19563800; 1 more
- Pcnx3: (TS28, RNA in situ) PMID:15226823
- Prrx2: (TS22, RNA in situ) PMID:14681479; (TS17, RNA in situ) PMID:15618518
- Asrgl1: (TS23, RNA in situ) PMID:21267068; (TS22, RNA in situ) PMID:14681479
- Nav3: (TS24, RNA in situ) PMID:15226823
- Eps8l3: (TS22, RNA in situ) PMID:14681479
- Ak1: (TS22, RNA in situ) PMID:14681479
- Cars1 (cysteinyl-tRNA synthetase 1): (TS22, RNA in situ) PMID:14681479
- Atp5mc3: (TS22, RNA in situ) PMID:14681479
- Cebpa: (TS18, RNA in situ) PMID:15618518; (TS17, RNA in situ) PMID:15618518
- Mafb: (TS21, RNA in situ) PMID:9256349; (TS21, RNA in situ) PMID:15618518; 3 more
- Ikzf2: (TS17, RNA in situ) PMID:15618518
- Vamp2: (TS22, RNA in situ) PMID:14681479
- Vps4a: (TS17, immunohistochemistry) PMID:37573008; (TS15, immunohistochemistry) PMID:37573008
- Dynlt1b: (TS24, RNA in situ) PMID:15226823
- Aars1: (TS22, RNA in situ) PMID:14681479
- Zfp42: (TS17, RNA in situ) PMID:15618518
- Rbsn: (TS17, RNA in situ) PMID:15618518; (TS28, RNA in situ) PMID:15226823
- Smpd1 (sphingomyelin phosphodiesterase 1, acid lysosomal): (TS22, RNA in situ) PMID:14681479
- Idh3b: (TS22, RNA in situ) PMID:14681479
- Ceacam1: (TS20, RNA in situ) PMID:2133556
- Nr5a1: (TS27, RNA in situ) PMID:15618518; (TS17, RNA in situ) PMID:15618518; 2 more
- Ckm: (TS22, RNA in situ) PMID:14681479
- Calb2 (calbindin 2): (TS22, RNA in situ) PMID:14681479
- Pias3: (TS17, RNA in situ) PMID:15618518
- Ftcd: (TS22, RNA in situ) PMID:14681479
- Cdh11: (TS28, RNA in situ) PMID:15226823; (TS22, RNA in situ) PMID:14681479
- Zdhhc2: (TS24, RNA in situ) PMID:15226823; (TS21, RNA in situ) PMID:15618518; 1 more
- Thap4: (TS17, RNA in situ) PMID:15618518
- Atp9a: (TS28, RNA in situ) PMID:11015572
- Gclm: (TS22, RNA in situ) PMID:14681479
- Anp32a: (TS22, RNA in situ) PMID:14681479
- Gpld1: (TS22, RNA in situ) PMID:14681479
- Atxn7l3b: (TS28, RNA in situ) PMID:15226823
- Brpf1: (TS27, RNA in situ) PMID:15618518; (TS21, RNA in situ) PMID:15618518; 1 more
- Cbfa2t2: (TS22, RNA in situ) PMID:14681479
- Cdk14: (TS22, RNA in situ) PMID:9547506; (TS22, RNA in situ) PMID:14681479
- Zfp276 (zinc finger protein (C2H2 type) 276): (TS18, RNA in situ) PMID:15618518; (TS16, RNA in situ) PMID:15618518; 2 more
- Plcg1: (TS22, RNA in situ) PMID:14681479
- Kif13a: (TS15, RNA in situ) PMID:11374900
- Rap1gds1: (TS24, RNA in situ) PMID:15226823
- Acsbg1: (TS22, RNA in situ) PMID:14681479
- Rnf25: (TS16, RNA in situ) PMID:15618518; (TS18, RNA in situ) PMID:15618518
- Ndufv3: (TS22, RNA in situ) PMID:14681479
- Ptgs2: (TS22, RNA in situ) PMID:14681479
- Tcf4: (TS21, RNA in situ) PMID:15618518; (TS18, RNA in situ) PMID:15618518; 3 more
- Pip4k2a: (TS22, RNA in situ) PMID:14681479
- Gtf2h1: (TS17, RNA in situ) PMID:15618518
- Abcd1: (TS18, RNA in situ) PMID:15618518; (TS17, RNA in situ) PMID:15618518
- Fads1: (TS22, RNA in situ) PMID:14681479
- Esd: (TS28, RNA in situ) PMID:15226823; (TS22, RNA in situ) PMID:14681479
- Mmp9: (TS23, RNA in situ) PMID:8563023
- Aldh1a3: (TS22, RNA in situ) PMID:14681479
- Slc25a46: (TS23, RNA in situ) PMID:21267068
- Fbxw5: (TS28, RNA in situ) PMID:15226823
- Nr3c2 (nuclear receptor subfamily 3, group C, member 2): (TS27, RNA in situ) PMID:15618518; (TS21, RNA in situ) PMID:15618518; 1 more
- Pax1 (paired box 1): (TS17, RNA in situ) PMID:15618518; (TS21, RNA in situ) PMID:15618518
- Map3k7cl: (TS22, RNA in situ) PMID:14681479
- Ddo (D-aspartate oxidase): (TS22, RNA in situ) PMID:14681479
- Otp: (TS22, RNA in situ) PMID:14681479; (TS17, RNA in situ) PMID:15618518; 2 more
- Six2 (sine oculis-related homeobox 2): (TS27, RNA in situ) PMID:15618518; (TS17, RNA in situ) PMID:15618518; 1 more
- Ftl1: (TS28, RNA in situ) PMID:15226823
- Polr1a: (TS22, RNA in situ) PMID:14681479
- Fn1: (TS14, RNA in situ) PMID:20807571
- Ucp2: (TS22, RNA in situ) PMID:14681479
- A830039N20Rik (RIKEN cDNA A830039N20 gene): (TS28, RNA in situ) PMID:15226823
- Cyp2j9: (TS22, RNA in situ) PMID:14681479
- 4930529C04Rik: (TS17, RNA in situ) PMID:15618518

Identifier: EMAPA:16470
Parent terms: part of nervous system
Child terms with annotated genes: future spinal cord (2704); central nervous system ganglion (3855); tail central nervous system (99); brain (11319); central nervous system nerve (17); spinal cord (6370); meninges (2225); floor plate (432); central nervous system roof plate (1959); central nervous system vascular element (197); ventricular layer (3842); neural plate (500); white matter (379); primitive meninges (11); gray matter (7457); ependyma (133); neuraxis flexure (4); alar plate (5440); basal plate (2795); glia limitans (1)
